# visual anlage in statu nascendi

Organism: Drosophila melanogaster
Source: Alliance of Genome Resources curated wild-type expression

Anlage in statu nascendi of the visual system in a stage 5 embryo that will give rise to the visual system anlage.

Genes expressed here (229):
- 18w: (embryonic stage 5, RNA in situ); (embryonic stage 4, RNA in situ); 1 more
- Alh: (embryonic stage 6, RNA in situ); (embryonic stage 5, RNA in situ); 1 more
- Ama: (embryonic stage 6, RNA in situ); (embryonic stage 5, RNA in situ); 1 more
- Ance: (embryonic stage 4, RNA in situ); (embryonic stage 6, RNA in situ); 1 more
- aos (argos): (embryonic stage 4, RNA in situ); (embryonic stage 6, RNA in situ); 1 more
- apt: (embryonic stage 6, RNA in situ); (embryonic stage 4, RNA in situ); 1 more
- ASPP: (embryonic stage 4, RNA in situ); (embryonic stage 5, RNA in situ); 1 more
- Atet: (embryonic stage 6, RNA in situ); (embryonic stage 5, RNA in situ); 1 more
- Atg18a: (embryonic stage 5, RNA in situ); (embryonic stage 6, RNA in situ); 1 more
- Awh: (embryonic stage 6, RNA in situ); (embryonic stage 5, RNA in situ); 1 more
- bbg: (embryonic stage 5, RNA in situ); (embryonic stage 4, RNA in situ); 1 more
- Bili: (embryonic stage 5, RNA in situ); (embryonic stage 4, RNA in situ); 1 more
- Blimp-1: (embryonic stage 5, RNA in situ); (embryonic stage 6, RNA in situ); 1 more
- bmm: (embryonic stage 4, RNA in situ); (embryonic stage 5, RNA in situ); 1 more
- bnb: (embryonic stage 6, RNA in situ); (embryonic stage 5, RNA in situ); 1 more
- BNIP3: (embryonic stage 5, RNA in situ); (embryonic stage 6, RNA in situ); 1 more
- bowl: (embryonic stage 6, RNA in situ); (embryonic stage 5, RNA in situ); 1 more
- brat: (embryonic stage 5, RNA in situ); (embryonic stage 4, RNA in situ); 1 more
- brv2: (embryonic stage 6, RNA in situ); (embryonic stage 4, RNA in situ); 1 more
- brwl: (embryonic stage 5, RNA in situ); (embryonic stage 4, RNA in situ); 1 more
- btd: (embryonic stage 6, RNA in situ); (embryonic stage 4, RNA in situ); 1 more
- btn: (embryonic stage 4, RNA in situ); (embryonic stage 5, RNA in situ); 1 more
- bwa: (embryonic stage 4, RNA in situ); (embryonic stage 6, RNA in situ); 1 more
- Cad74A: (embryonic stage 5, RNA in situ); (embryonic stage 4, RNA in situ); 1 more
- Calx (Na/Ca-exchange protein): (embryonic stage 5, RNA in situ); (embryonic stage 6, RNA in situ); 1 more
- Cdk7 (Cyclin-dependent kinase 7): (embryonic stage 5, RNA in situ); (embryonic stage 6, RNA in situ); 1 more
- CenB1A: (embryonic stage 6, RNA in situ); (embryonic stage 4, RNA in situ); 1 more
- CenG1A: (embryonic stage 6, RNA in situ); (embryonic stage 4, RNA in situ); 1 more
- CG10479: (embryonic stage 4, RNA in situ); (embryonic stage 5, RNA in situ); 1 more
- CG10939: (embryonic stage 4, RNA in situ); (embryonic stage 6, RNA in situ); 1 more
- CG10979: (embryonic stage 6, RNA in situ); (embryonic stage 4, RNA in situ); 1 more
- CG12708: (embryonic stage 6, RNA in situ); (embryonic stage 5, RNA in situ); 1 more
- CG13894: (embryonic stage 6, RNA in situ); (embryonic stage 4, RNA in situ); 1 more
- CG14427: (embryonic stage 5, RNA in situ); (embryonic stage 6, RNA in situ); 1 more
- CG14711: (embryonic stage 4, RNA in situ); (embryonic stage 5, RNA in situ); 1 more
- CG15696: (embryonic stage 6, RNA in situ); (embryonic stage 5, RNA in situ); 1 more
- CG1663: (embryonic stage 4, RNA in situ); (embryonic stage 5, RNA in situ); 1 more
- CG17724: (embryonic stage 4, RNA in situ); (embryonic stage 6, RNA in situ); 1 more
- CG17786: (embryonic stage 6, RNA in situ); (embryonic stage 5, RNA in situ); 1 more
- CG2915: (embryonic stage 4, RNA in situ); (embryonic stage 5, RNA in situ); 1 more
- CG30431 (uncharacterized protein): (embryonic stage 6, RNA in situ); (embryonic stage 4, RNA in situ); 1 more
- CG3097: (embryonic stage 4, RNA in situ); (embryonic stage 6, RNA in situ); 1 more
- CG32982: (embryonic stage 5, RNA in situ); (embryonic stage 4, RNA in situ); 1 more
- CG3764: (embryonic stage 5, RNA in situ); (embryonic stage 6, RNA in situ); 1 more
- CG42342: (embryonic stage 6, RNA in situ); (embryonic stage 5, RNA in situ); 1 more
- CG43394: (embryonic stage 6, RNA in situ); (embryonic stage 4, RNA in situ); 1 more
- CG5346: (embryonic stage 5, RNA in situ); (embryonic stage 4, RNA in situ); 1 more
- CG5532: (embryonic stage 5, RNA in situ); (embryonic stage 4, RNA in situ); 1 more
- CG6983: (embryonic stage 5, RNA in situ); (embryonic stage 6, RNA in situ); 1 more
- CG7182: (embryonic stage 5, RNA in situ); (embryonic stage 6, RNA in situ); 1 more
- CG7800: (embryonic stage 4, RNA in situ); (embryonic stage 6, RNA in situ); 1 more
- CG8654: (embryonic stage 4, RNA in situ); (embryonic stage 5, RNA in situ); 1 more
- CG9514: (embryonic stage 4, RNA in situ); (embryonic stage 5, RNA in situ); 1 more
- chn: (embryonic stage 6, RNA in situ); (embryonic stage 4, RNA in situ); 1 more
- chrb: (embryonic stage 6, RNA in situ); (embryonic stage 4, RNA in situ); 1 more
- ci: (embryonic stage 4, RNA in situ); (embryonic stage 6, RNA in situ); 1 more
- comm: (embryonic stage 6, RNA in situ); (embryonic stage 5, RNA in situ); 1 more
- comm2: (embryonic stage 5, RNA in situ); (embryonic stage 6, RNA in situ); 1 more
- Coop: (embryonic stage 5, RNA in situ); (embryonic stage 6, RNA in situ); 1 more
- corto: (embryonic stage 5, RNA in situ); (embryonic stage 4, RNA in situ); 1 more
- CycE: (embryonic stage 5, RNA in situ); (embryonic stage 6, RNA in situ); 1 more
- Cyp6d5: (embryonic stage 6, RNA in situ); (embryonic stage 4, RNA in situ); 1 more
- Cyt-b5: (embryonic stage 6, RNA in situ); (embryonic stage 5, RNA in situ); 1 more
- D: (embryonic stage 6, RNA in situ); (embryonic stage 5, RNA in situ); 1 more
- D2hgdh: (embryonic stage 5, RNA in situ); (embryonic stage 6, RNA in situ); 1 more
- dan: (embryonic stage 4, RNA in situ); (embryonic stage 6, RNA in situ); 1 more
- danr (distal antenna-related): (embryonic stage 4, RNA in situ); (embryonic stage 6, RNA in situ); 1 more
- DAT: (embryonic stage 5, RNA in situ); (embryonic stage 4, RNA in situ); 1 more
- dbo: (embryonic stage 4, RNA in situ); (embryonic stage 6, RNA in situ); 1 more
- Delta: (embryonic stage 6, RNA in situ); (embryonic stage 5, RNA in situ); 1 more
- disco: (embryonic stage 6, RNA in situ); (embryonic stage 4, RNA in situ); 1 more
- Dll: (embryonic stage 6, RNA in situ); (embryonic stage 5, RNA in situ); 1 more
- dlp: (embryonic stage 5, RNA in situ); (embryonic stage 6, RNA in situ); 1 more
- DnaJ-1: (embryonic stage 4, RNA in situ); (embryonic stage 6, RNA in situ); 1 more
- Doc1: (embryonic stage 4, RNA in situ); (embryonic stage 5, RNA in situ); 1 more
- Doc2: (embryonic stage 4, RNA in situ); (embryonic stage 6, RNA in situ); 1 more
- Doc3: (embryonic stage 5, RNA in situ); (embryonic stage 6, RNA in situ); 1 more
- Dr: (embryonic stage 4, RNA in situ); (embryonic stage 6, RNA in situ); 1 more
- drl: (embryonic stage 5, RNA in situ); (embryonic stage 6, RNA in situ); 1 more
- drongo: (embryonic stage 5, RNA in situ); (embryonic stage 6, RNA in situ); 1 more
- Dus2: (embryonic stage 4, RNA in situ); (embryonic stage 5, RNA in situ); 1 more
- E(spl)m5-HLH: (embryonic stage 5, RNA in situ); (embryonic stage 4, RNA in situ); 1 more
- E2f1: (embryonic stage 6, RNA in situ); (embryonic stage 4, RNA in situ); 1 more
- E5: (embryonic stage 4, RNA in situ); (embryonic stage 6, RNA in situ); 1 more
- Ect3: (embryonic stage 4, RNA in situ); (embryonic stage 6, RNA in situ); 1 more
- Egfr: (embryonic stage 6, RNA in situ); (embryonic stage 4, RNA in situ); 1 more
- egr: (embryonic stage 6, RNA in situ); (embryonic stage 4, RNA in situ); 1 more
- Elba1 (Early boundary activity 1): (embryonic stage 6, RNA in situ); (embryonic stage 5, RNA in situ); 1 more
- Elba2: (embryonic stage 4, RNA in situ); (embryonic stage 6, RNA in situ); 1 more
- EloA (Elongin A): (embryonic stage 6, RNA in situ); (embryonic stage 4, RNA in situ); 1 more
- ems: (embryonic stage 5, RNA in situ); (embryonic stage 4, RNA in situ); 1 more
- erm: (embryonic stage 4, RNA in situ); (embryonic stage 6, RNA in situ); 1 more
- esg: (embryonic stage 5, RNA in situ); (embryonic stage 4, RNA in situ); 1 more
- exd: (embryonic stage 5, RNA in situ); (embryonic stage 4, RNA in situ); 1 more
- exex: (embryonic stage 4, RNA in situ); (embryonic stage 5, RNA in situ); 1 more
- eya: (embryonic stage 5, RNA in situ); (embryonic stage 6, RNA in situ); 1 more
- fd102C (forkhead domain 102C): (embryonic stage 6, RNA in situ); (embryonic stage 5, RNA in situ); 1 more
- fd19B: (embryonic stage 5, RNA in situ); (embryonic stage 6, RNA in situ); 1 more
- fj: (embryonic stage 4, RNA in situ); (embryonic stage 5, RNA in situ); 1 more
- Gasp: (embryonic stage 4, RNA in situ); (embryonic stage 6, RNA in situ); 1 more
- Gbs-70E: (embryonic stage 6, RNA in situ); (embryonic stage 5, RNA in situ); 1 more
- Gpo1: (embryonic stage 6, RNA in situ); (embryonic stage 5, RNA in situ); 1 more
- grh: (embryonic stage 5, RNA in situ); (embryonic stage 6, RNA in situ); 1 more
- grim: (embryonic stage 6, RNA in situ); (embryonic stage 4, RNA in situ); 1 more
- grn: (embryonic stage 4, RNA in situ); (embryonic stage 6, RNA in situ); 1 more
- gsb (gooseberry): (embryonic stage 4, RNA in situ); (embryonic stage 6, RNA in situ); 1 more
- gt: (embryonic stage 6, RNA in situ); (embryonic stage 4, RNA in situ); 1 more
- gukh: (embryonic stage 6, RNA in situ); (embryonic stage 5, RNA in situ); 1 more
- Hacl: (embryonic stage 6, RNA in situ); (embryonic stage 5, RNA in situ); 1 more
- halo: (embryonic stage 4, RNA in situ); (embryonic stage 5, RNA in situ); 1 more
- hb: (embryonic stage 6, RNA in situ); (embryonic stage 5, RNA in situ); 1 more
- hbn: (embryonic stage 6, RNA in situ); (embryonic stage 5, RNA in situ); 1 more
- HGTX: (embryonic stage 4, RNA in situ); (embryonic stage 6, RNA in situ); 1 more
- hkb: (embryonic stage 4, RNA in situ); (embryonic stage 6, RNA in situ); 1 more
- Hmx: (embryonic stage 5, RNA in situ); (embryonic stage 6, RNA in situ); 1 more
- Hsp83: (embryonic stage 5, RNA in situ); (embryonic stage 6, RNA in situ); 1 more
- htl: (embryonic stage 4, RNA in situ); (embryonic stage 6, RNA in situ); 1 more
- Ilp4: (embryonic stage 6, RNA in situ); (embryonic stage 4, RNA in situ); 1 more
- ind: (embryonic stage 6, RNA in situ); (embryonic stage 5, RNA in situ); 1 more
- insc: (embryonic stage 4, RNA in situ); (embryonic stage 6, RNA in situ); 1 more
- Invadolysin: (embryonic stage 4, RNA in situ); (embryonic stage 5, RNA in situ); 1 more
- jing: (embryonic stage 5, RNA in situ); (embryonic stage 6, RNA in situ); 1 more
- kek5: (embryonic stage 6, RNA in situ); (embryonic stage 5, RNA in situ); 1 more
- kel: (embryonic stage 4, RNA in situ); (embryonic stage 6, RNA in situ); 1 more
- knrl: (embryonic stage 4, RNA in situ); (embryonic stage 5, RNA in situ); 1 more
- Kr: (embryonic stage 6, RNA in situ); (embryonic stage 4, RNA in situ); 1 more
- L: (embryonic stage 5, RNA in situ); (embryonic stage 6, RNA in situ); 1 more
- l(1)sc: (embryonic stage 6, RNA in situ); (embryonic stage 4, RNA in situ); 1 more
- Lac: (embryonic stage 5, RNA in situ); (embryonic stage 4, RNA in situ); 1 more
- link: (embryonic stage 6, RNA in situ); (embryonic stage 4, RNA in situ); 1 more
- LManII: (embryonic stage 6, RNA in situ); (embryonic stage 5, RNA in situ); 1 more
- Lmx1a: (embryonic stage 5, RNA in situ); (embryonic stage 4, RNA in situ); 1 more
- lok: (embryonic stage 5, RNA in situ); (embryonic stage 4, RNA in situ); 1 more
- lov: (embryonic stage 5, RNA in situ); (embryonic stage 6, RNA in situ); 1 more
- Lrch: (embryonic stage 4, RNA in situ); (embryonic stage 5, RNA in situ); 1 more
- Lrt (Leucine-rich tendon-specific protein): (embryonic stage 6, RNA in situ); (embryonic stage 4, RNA in situ); 1 more
- MESR3: (embryonic stage 4, RNA in situ); (embryonic stage 6, RNA in situ); 1 more
- mfas: (embryonic stage 6, RNA in situ); (embryonic stage 4, RNA in situ); 1 more
- milt: (embryonic stage 6, RNA in situ); (embryonic stage 4, RNA in situ); 1 more
- mira: (embryonic stage 4, RNA in situ); (embryonic stage 6, RNA in situ); 1 more
- Mitf: (embryonic stage 4, RNA in situ); (embryonic stage 5, RNA in situ); 1 more
- msps: (embryonic stage 6, RNA in situ); (embryonic stage 5, RNA in situ); 1 more
- MsrA: (embryonic stage 5, RNA in situ); (embryonic stage 6, RNA in situ); 1 more
- Mvd: (embryonic stage 4, RNA in situ); (embryonic stage 5, RNA in situ); 1 more
- Myc (Myc): (embryonic stage 4, RNA in situ); (embryonic stage 6, RNA in situ); 1 more
- Nak (Numb-associated kinase): (embryonic stage 5, RNA in situ); (embryonic stage 4, RNA in situ); 1 more
- Ndae1: (embryonic stage 6, RNA in situ); (embryonic stage 4, RNA in situ); 1 more
- Ndfip: (embryonic stage 5, RNA in situ); (embryonic stage 4, RNA in situ); 1 more
- Nek2: (embryonic stage 5, RNA in situ); (embryonic stage 4, RNA in situ); 1 more
- Neu2: (embryonic stage 6, RNA in situ); (embryonic stage 4, RNA in situ); 1 more
- neur: (embryonic stage 6, RNA in situ); (embryonic stage 5, RNA in situ); 1 more
- Nin: (embryonic stage 6, RNA in situ); (embryonic stage 4, RNA in situ); 1 more
- noc: (embryonic stage 5, RNA in situ); (embryonic stage 6, RNA in situ); 1 more
- nod (no distributive disjunction): (embryonic stage 5, RNA in situ); (embryonic stage 6, RNA in situ); 1 more
- nuf: (embryonic stage 5, RNA in situ); (embryonic stage 6, RNA in situ); 1 more
- numb: (embryonic stage 6, RNA in situ); (embryonic stage 5, RNA in situ); 1 more
- oc: (embryonic stage 4, RNA in situ); (embryonic stage 6, RNA in situ); 1 more
- Ocho (ocho): (embryonic stage 5, RNA in situ); (embryonic stage 6, RNA in situ); 1 more
- odd: (embryonic stage 5, RNA in situ); (embryonic stage 4, RNA in situ); 1 more
- Optix: (embryonic stage 5, RNA in situ); (embryonic stage 4, RNA in situ); 1 more
- p115: (embryonic stage 6, RNA in situ); (embryonic stage 5, RNA in situ); 1 more
- path: (embryonic stage 6, RNA in situ); (embryonic stage 5, RNA in situ); 1 more
- Pcl (Polycomblike): (embryonic stage 6, RNA in situ); (embryonic stage 4, RNA in situ); 1 more
- pcs: (embryonic stage 4, RNA in situ); (embryonic stage 5, RNA in situ); 1 more
- pdm2: (embryonic stage 5, RNA in situ); (embryonic stage 4, RNA in situ); 1 more
- Pfrx: (embryonic stage 5, RNA in situ); (embryonic stage 4, RNA in situ); 1 more
- phyl: (embryonic stage 6, RNA in situ); (embryonic stage 4, RNA in situ); 1 more
- pnt: (embryonic stage 5, RNA in situ); (embryonic stage 4, RNA in situ); 1 more
- Ppa: (embryonic stage 6, RNA in situ); (embryonic stage 5, RNA in situ); 1 more
- pros: (embryonic stage 4, RNA in situ); (embryonic stage 6, RNA in situ); 1 more
- Ptr: (embryonic stage 4, RNA in situ); (embryonic stage 5, RNA in situ); 1 more
- Pvf3: (embryonic stage 5, RNA in situ); (embryonic stage 4, RNA in situ); 1 more
- pxb: (embryonic stage 4, RNA in situ); (embryonic stage 5, RNA in situ); 1 more
- Rac2: (embryonic stage 4, RNA in situ); (embryonic stage 6, RNA in situ); 1 more
- rad50: (embryonic stage 5, RNA in situ); (embryonic stage 6, RNA in situ); 1 more
- RalGPS: (embryonic stage 4, RNA in situ); (embryonic stage 6, RNA in situ); 1 more
- RanGAP: (embryonic stage 6, RNA in situ); (embryonic stage 4, RNA in situ); 1 more
- rau: (embryonic stage 4, RNA in situ); (embryonic stage 5, RNA in situ); 1 more
- rdx: (embryonic stage 5, RNA in situ); (embryonic stage 6, RNA in situ); 1 more
- retn: (embryonic stage 5, RNA in situ); (embryonic stage 6, RNA in situ); 1 more
- rho: (embryonic stage 6, RNA in situ); (embryonic stage 4, RNA in situ); 1 more
- RhoGEF3: (embryonic stage 4, RNA in situ); (embryonic stage 6, RNA in situ); 1 more
- rst: (embryonic stage 4, RNA in situ); (embryonic stage 5, RNA in situ); 1 more
- run (runt): (embryonic stage 6, RNA in situ); (embryonic stage 5, RNA in situ); 1 more
- Rx: (embryonic stage 6, RNA in situ); (embryonic stage 5, RNA in situ); 1 more
- S: (embryonic stage 6, RNA in situ); (embryonic stage 4, RNA in situ); 1 more
- sala: (embryonic stage 6, RNA in situ); (embryonic stage 4, RNA in situ); 1 more
- salm: (embryonic stage 4, RNA in situ); (embryonic stage 5, RNA in situ); 1 more
- scw: (embryonic stage 6, RNA in situ); (embryonic stage 5, RNA in situ); 1 more
- Sec22: (embryonic stage 4, RNA in situ); (embryonic stage 5, RNA in situ); 1 more
- Sec61beta: (embryonic stage 4, RNA in situ); (embryonic stage 5, RNA in situ); 1 more
- seq: (embryonic stage 4, RNA in situ); (embryonic stage 6, RNA in situ); 1 more
- shg: (embryonic stage 5, RNA in situ); (embryonic stage 4, RNA in situ); 1 more
- shn: (embryonic stage 5, RNA in situ); (embryonic stage 4, RNA in situ); 1 more
- Shrm: (embryonic stage 6, RNA in situ); (embryonic stage 4, RNA in situ); 1 more
- Sirt4: (embryonic stage 4, RNA in situ); (embryonic stage 6, RNA in situ); 1 more
- Six4: (embryonic stage 5, RNA in situ); (embryonic stage 4, RNA in situ); 1 more
- siz: (embryonic stage 6, RNA in situ); (embryonic stage 5, RNA in situ); 1 more
- sktl: (embryonic stage 4, RNA in situ); (embryonic stage 6, RNA in situ); 1 more
- Slimp: (embryonic stage 4, RNA in situ); (embryonic stage 6, RNA in situ); 1 more
- slp1: (embryonic stage 6, RNA in situ); (embryonic stage 5, RNA in situ); 1 more
- slp2: (embryonic stage 5, RNA in situ); (embryonic stage 6, RNA in situ); 1 more
- smo: (embryonic stage 5, RNA in situ); (embryonic stage 4, RNA in situ); 1 more
- so: (embryonic stage 5, RNA in situ); (embryonic stage 6, RNA in situ); 1 more
- SoxN: (embryonic stage 5, RNA in situ); (embryonic stage 4, RNA in situ); 1 more
- Su(H): (embryonic stage 4, RNA in situ); (embryonic stage 6, RNA in situ); 1 more
- Svil: (embryonic stage 4, RNA in situ); (embryonic stage 6, RNA in situ); 1 more
- tap: (embryonic stage 4, RNA in situ); (embryonic stage 5, RNA in situ); 1 more
- TfIIFalpha: (embryonic stage 5, RNA in situ); (embryonic stage 6, RNA in situ); 1 more
- Thor: (embryonic stage 4, RNA in situ); (embryonic stage 5, RNA in situ); 1 more
- tkv: (embryonic stage 6, RNA in situ); (embryonic stage 4, RNA in situ); 1 more
- tld: (embryonic stage 6, RNA in situ); (embryonic stage 4, RNA in situ); 1 more
- tll: (embryonic stage 6, RNA in situ); (embryonic stage 4, RNA in situ); 1 more
- tmod (tropomodulin): (embryonic stage 4, RNA in situ); (embryonic stage 5, RNA in situ); 1 more
- toc: (embryonic stage 5, RNA in situ); (embryonic stage 4, RNA in situ); 1 more
- Toll-6: (embryonic stage 6, RNA in situ); (embryonic stage 5, RNA in situ); 1 more
- toy: (embryonic stage 4, RNA in situ); (embryonic stage 6, RNA in situ); 1 more
- Tre1: (embryonic stage 4, RNA in situ); (embryonic stage 6, RNA in situ); 1 more
- Trim9: (embryonic stage 5, RNA in situ); (embryonic stage 4, RNA in situ); 1 more
- trn: (embryonic stage 6, RNA in situ); (embryonic stage 5, RNA in situ); 1 more
- Tsp: (embryonic stage 5, RNA in situ); (embryonic stage 6, RNA in situ); 1 more
- Ttd14: (embryonic stage 4, RNA in situ); (embryonic stage 6, RNA in situ); 1 more
- vls: (embryonic stage 5, RNA in situ); (embryonic stage 4, RNA in situ); 1 more
- vnd: (embryonic stage 4, RNA in situ); (embryonic stage 6, RNA in situ); 1 more
- wg: (embryonic stage 5, RNA in situ); (embryonic stage 4, RNA in situ); 1 more
- yellow-e3: (embryonic stage 4, RNA in situ); (embryonic stage 6, RNA in situ); 1 more
- zen: (embryonic stage 4, RNA in situ); (embryonic stage 6, RNA in situ); 1 more
- zfh2: (embryonic stage 6, RNA in situ); (embryonic stage 5, RNA in situ); 1 more
- ZnT63C: (embryonic stage 6, RNA in situ); (embryonic stage 5, RNA in situ); 1 more

Identifier: FBbt:00005425
Synonyms: Asn VisSys
Parent terms: is a anlage in statu nascendi; part of stage 5 embryo; part of anterior ectoderm anlage
